Organism: Homo sapiens
Source: Enrichr
Each entry lists genes associated with a disease.

EFS, KIT, PALM, PAH, HLA-A, ABO (Froelich syndrome)
GAL, COIL, KIT, HERC2, MVP, FLNA, TAB2, MAP3K7 (Frontometaphyseal dysplasia)
CCN2, COL1A1, ANTXR1, CXCL12, MMP2, KDR, FN1, VEGFA (GAPO syndrome)
ACE, KIT, HEXA, HEXB, LIF, CD46 (GM2 gangliosidosis 0 variant)
BCR, IL23R, IKZF1, ABL1, CRLF2 (Genoa syndrome)
TBXAS1, HP, TNFSF11, BMF, TNFRSF11B (Ghosal hematodiaphyseal dysplasia syndrome)
TBXAS1, HP, TNFSF11, BMF, TNFRSF11B, HIRA (Ghosal syndrome)
BCR, TSC2, TSC1, MTOR, ACR (Giant mammary hamartoma)
G6PC1, SLC37A1, SLC37A3, G6PD, HSF1, APOC2, GAA, SLC37A4 (Glucose-6-phosphate translocase deficiency)
MTRR, SLC46A1, MTHFD1, MTHFR, MTR, FOLR1, DHFR, FTCD (Glutamate formiminotransferase deficiency)
PSD, CA1, DLG4, CA3, NEU1 (Glycoproteinosis)
KIF18A, KIF1A, STMN2, KIF15, KIF14 (Goldberg-Shprintzen megacolon syndrome)
COIL, C6, C7, C2, PML, C3 (Granulomas congenital cerebral)
TRPM2, KRT3, TGFBI, TBCD, CLU, HTRA1, ABO, ALK (Groenouw type I corneal dystrophy)
RAI1, ACTB, HDAC4, FAS, ACTG1 (Halal syndrome)
ARC, FES, BDNF, TAT, LCAT, CTNS, TYR (Hanhart syndrome)
COIL, C6, PALM, BAD, HP, CPD, LSS (Harlequin syndrome)
PKHD1, HBA1, HBA2, TYR, VIP (Hemoglobin Zurich)
LGI1, BAD, TNF, GPT, TLE5 (Hemorrhagic shock and encephalopathy syndrome)
CYB5R3, NMS, POLE, HEBP1, G6PD, PDGFB, FOXO3, NFE2L2 (Hereditary methemoglobinemia recessive)
RIPPLY2, MEOX1, PKHD1, GDF3, TBX6, GDF6, PKD2 (Heterotaxia autosomal dominant type)
GDA, CA2, G6PD, PKLR, HBA1, HK1, ADA, GPI (Hexokinase deficiency hemolytic anemia)
KL, EBP, HAL, BAD, ANKAR, CYP11A1, GAST (Histidinemia)
POLE, GAN, CD4, SARS1, FRY (Holmes Collins syndrome)
CD4, EBP, SAG, IL18, IL17C, GPI (Howard Young syndrome)
SALL4, CHAT, MSX2, FGFR4, TBX5 (Hunter-McAlpine syndrome)
SOX3, EDNRA, ARHGAP10, SOX2, COL23A1, ABCA5, SOX9, SOX10 (Hypertrichosis congenital generalized X-linked)
DCAF17, PRKN, DDB1, IGF1, PLA2G6, COASY (Hypogonadism alopecia diabetes mellitus mental retardation and extrapyramidal syndrome)
CASP8, XBP1, NOS3, CASP7, CASP3, CCK, ATF6 (Hypoketonemic hypoglycemia)
KRT1, SCAI, KRT5, PALM, KRT9, SMS, KRT10, ABO (Ichthyosis hystrix Curth Macklin type)
MYH2, VCP, CA1, KIT, HNRNPA2B1, DNAJB6, NF1, GNE (Inclusion body myopathy 3)
FA2H, PRKN, UBC, ATP1A3, TPP1, PLA2G6, SLC6A3 (Infantile Parkinsonism-dystonia)
APC, CTNNB1, MSN, CASP3, CD34, LAT, CD99 (Infantile digital fibromatosis)
UXT, ALS2, RCC1, RHO, BAX, SOD1 (Infantile-onset ascending hereditary spastic paralysis)
COL1A2, EDA, COL1A1, MSX1, PAX6, PITX2 (Iridogoniodysgenesis and skeletal anomalies)
COL1A2, EDA, COL1A1, MSX1, PITX1, PITX3, PITX2 (Iridogoniodysgenesis dominant type)
TBX2, BMPR2, PAH, SOX9, SOX10, TBX4 (Ischiopatellar dysplasia)
VIT, FGFR1, PIR, MSC, FGFR3, FGFR2 (Jackson-Weiss syndrome)
MADD, APP, PRKN, TLE5, LAT (Jamaican vomiting sickness)
PTHLH, PTH, ARG2, PTH2, MMUT, PTH1R, GIP, FGF23 (Jansen type metaphyseal chondrodysplasia)

Collection: Rare Diseases AutoRIF Gene Lists
